Organism: Homo sapiens
Source: Gene Ontology annotations
Aspect: biological process
Evidence codes: IBA biological aspect of ancestor; IC inferred by curator; IDA direct assay; IEA electronic annotation; IGI genetic interaction; IMP mutant phenotype; ISS sequence or structural similarity

Genes annotated directly (20):
- BAG2 (BAG cochaperone 2): involved in, IEA; ISS (has input MAPT; has input phosphoprotein; occurs in hippocampal neuron) PMID:19228967
- DAB2IP (DAB2 interacting protein): involved in, IMP PMID:20080667
- DDRGK1 (DDRGK domain containing 1): involved in, IMP PMID:23675531
- ECSCR (endothelial cell surface expressed chemotaxis and apoptosis regulator): acts upstream of or within, IMP PMID:19416853 | involved in, IBA
- FBXW7 (F-box and WD repeat domain containing 7): involved in, IDA (occurs in primary neuron (sensu Teleostei); occurs in brain; has input MCL1) PMID:23858059; IEA
- FMR1 (fragile X messenger ribonucleoprotein 1): involved in, ISS
- KCNE2 (potassium voltage-gated channel subfamily E regulatory subunit 2): involved in, IDA (has input KCNH2) PMID:22180649
- NEURL3 (neuralized E3 ubiquitin protein ligase 3): involved in, IDA PMID:38667302
- NUPR1 (nuclear protein 1, transcriptional regulator): involved in, IMP PMID:16300740
- OSBPL7 (oxysterol binding protein like 7): involved in, IMP (has input GOSR1) PMID:21669198
- PPEF1 (protein phosphatase with EF-hand domain 1): involved in, IMP (has input PDCD5) PMID:28051100
- PRKN (parkin RBR E3 ubiquitin protein ligase): involved in, IGI with UniProtKB:Q9WVS6 (has input FBXW7) PMID:23858059
- PSMC2 (proteasome 26S subunit, ATPase 2): involved in, IC PMID:9464850
- PSMC3 (proteasome 26S subunit, ATPase 3): involved in, IC PMID:9464850
- PSMC5 (proteasome 26S subunit, ATPase 5): involved in, IC PMID:9464850
- PSMC6 (proteasome 26S subunit, ATPase 6): involved in, IC PMID:9464850
- TMTC3 (transmembrane O-mannosyltransferase targeting cadherins 3): involved in, IMP PMID:21603654
- TREM2 (triggering receptor expressed on myeloid cells 2): involved in, IEA; ISS (occurs in microglial cell; has input ComplexPortal:CPX-1139) PMID:29518356
- USP13 (ubiquitin specific peptidase 13): involved in, IEA
- USP5 (ubiquitin specific peptidase 5): involved in, IEA

Further genes annotated to more specific terms (92):
- AKT1 (AKT serine/threonine kinase 1)
- ATXN3 (ataxin 3)
- ATXN3L (ataxin 3 like)
- AXIN1 (axin 1)
- AXIN2 (axin 2)
- BAG6 (BAG cochaperone 6)
- BBS7 (Bardet-Biedl syndrome 7)
- BCAP31 (B cell receptor associated protein 31)
- CAV1 (caveolin 1)
- CBFA2T3 (CBFA2/RUNX1 partner transcriptional co-repressor 3)
- CCDC6 (coiled-coil domain containing 6)
- CDC20 (cell division cycle 20)
- CDC20B (cell division cycle 20B)
- CEBPA (CCAAT enhancer binding protein alpha)
- CLU (clusterin)
- COP1 (COP1 E3 ubiquitin ligase)
- CSNK1A1 (casein kinase 1 alpha 1)
- CSNK1D (casein kinase 1 delta)
- CSNK1E (casein kinase 1 epsilon)
- DAB2 (DAB adaptor protein 2)
- DDA1 (DET1 and DDB1 associated 1)
- DET1 (DET1 partner of COP1 E3 ubiquitin ligase)
- DNAJB2 (DnaJ heat shock protein family (Hsp40) member B2)
- DVL1 (dishevelled segment polarity protein 1)
- ELOB (elongin B)
- FBXW8 (F-box and WD repeat domain containing 8)
- FZR1 (fizzy and cell division cycle 20 related 1)
- GABARAP (GABA type A receptor-associated protein)
- GSK3A (glycogen synthase kinase 3 alpha)
- GSK3B (glycogen synthase kinase 3 beta)
- HAMP (hepcidin antimicrobial peptide)
- HECTD1 (HECT domain E3 ubiquitin protein ligase 1)
- HERPUD1 (homocysteine inducible ER protein with ubiquitin like domain 1)
- Homo sapiens (human) novel transcript, sense intronic to HMGA2
- HSPA1A (heat shock protein family A (Hsp70) member 1A)
- HSPA1B (heat shock protein family A (Hsp70) member 1B)
- HSPBP1 (HSPA (Hsp70) binding protein 1)
- KEAP1 (kelch like ECH associated protein 1)
- KLHL40 (kelch like family member 40)
- LRRK2 (leucine rich repeat kinase 2)
- MAPK9 (mitogen-activated protein kinase 9)
- MDM2 (MDM2 proto-oncogene)
- MTOR (mechanistic target of rapamycin kinase)
- NFE2L2 (NFE2 like bZIP transcription factor 2)
- NKD2 (NKD inhibitor of Wnt signaling pathway 2)
- NOP53 (NOP53 ribosome biogenesis factor)
- NUB1 (negative regulator of ubiquitin like proteins 1)
- PABIR1 (PP2A Aalpha (PPP2R1A) and B55A (PPP2R2A) interacting phosphatase regulator 1)
- PABIR2 (PABIR family member 2)
- PABIR3 (PABIR family member 3)
- PAQR3 (progestin and adipoQ receptor family member 3)
- PIAS1 (protein inhibitor of activated STAT 1)
- PLK1 (polo like kinase 1)
- PLK3 (polo like kinase 3)
- PRICKLE1 (prickle planar cell polarity protein 1)
- PSEN1 (presenilin 1)
- PSMD10 (proteasome 26S subunit, non-ATPase 10)
- RACK1 (receptor for activated C kinase 1)
- RAD23A (RAD23 nucleotide excision repair protein A)
- RBX1 (ring-box 1)
- RCHY1 (ring finger and CHY zinc finger domain containing 1)
- RFPL1 (ret finger protein like 1)
- RNF180 (ring finger protein 180)
- RNF185 (ring finger protein 185)
- RNFT1 (ring finger protein, transmembrane 1)
- RNFT2 (ring finger protein, transmembrane 2)
- SET (SET nuclear proto-oncogene)
- SGTA (small glutamine rich tetratricopeptide repeat co-chaperone alpha)
- SH3RF2 (SH3 domain containing ring finger 2)
- SIK2 (salt inducible kinase 2)
- SIRT1 (sirtuin 1)
- SIRT2 (sirtuin 2)
- SIRT6 (sirtuin 6)
- SMAD7 (SMAD family member 7)
- SOCS4 (suppressor of cytokine signaling 4)
- SOCS5 (suppressor of cytokine signaling 5)
- STUB1 (STIP1 homology and U-box containing protein 1)
- SUMO1 (small ubiquitin like modifier 1)
- SUMO2 (small ubiquitin like modifier 2)
- TAF1 (TATA-box binding protein associated factor 1)
- TF (transferrin)
- TMEM259 (transmembrane protein 259)
- TMX1 (thioredoxin related transmembrane protein 1)
- TRIB1 (tribbles pseudokinase 1)
- TRIB2 (tribbles pseudokinase 2)
- TRIB3 (tribbles pseudokinase 3)
- UBQLN1 (ubiquilin 1)
- UBQLN2 (ubiquilin 2)
- VCP (valosin containing protein)
- XBP1 (X-box binding protein 1)
- ZER1 (zyg-11 related cell cycle regulator)
- ZYG11B (zyg-11 family member B, cell cycle regulator)

GO term: positive regulation of proteasomal protein catabolic process
Any process that activates or increases the frequency, rate or extent of proteasomal protein catabolic process.
Identifier: GO:1901800
Synonyms: activation of proteasome-mediated protein catabolic process; activation of proteasome-mediated protein catabolism; positive regulation of proteasome-mediated protein catabolic process; positive regulation of proteasome-mediated protein catabolism; up regulation of proteasomal protein catabolic process; up regulation of proteasome-mediated protein catabolic process
Parent terms: is a positive regulation of protein catabolic process; is a regulation of proteasomal protein catabolic process
Regulates: positively regulates proteasomal protein catabolic process
Child terms with annotated genes: positive regulation of proteasomal ubiquitin-dependent protein catabolic process (78); positive regulation of ERAD pathway (19)
